Organism: Drosophila melanogaster
Source: Gene Ontology annotations
Aspect: molecular function
Evidence codes: IBA biological aspect of ancestor; IC inferred by curator; IDA direct assay; IEA electronic annotation; IMP mutant phenotype; IPI physical interaction; ISS sequence or structural similarity; NAS non-traceable author statement

Genes annotated directly (23):
- Nmnat (Nicotinamide mononucleotide adenylyltransferase): enables, IDA PMID:18344983
- Hsp70Bb (Heat shock protein 70 Bb): enables, IDA PMID:18344983; IBA
- CG4511 (uncharacterized protein): enables, NAS PMID:39480878
- UK114 (UK114): enables, IDA PMID:15250825
- Hsp70Aa (Heat shock protein 70 Aa): enables, IDA PMID:18344983; IBA
- RIC-3: enables, IC PMID:18208544; IBA
- viaf (viral IAP-associated factor): enables, NAS PMID:39480878
- unc-45 (uncoordinated 45): enables, IDA PMID:20403336
- CG7650 (uncharacterized protein): enables, NAS PMID:39480878
- Xport-A (exit protein of rhodopsin and TRP A): enables, IMP (has input ninaE; has input trp) PMID:22099462; IMP (has input trp; has input ninaE) PMID:26456832
- CG11267 (uncharacterized protein): enables, IEA
- CG34150 (uncharacterized protein): enables, ISS; IBA
- Hsp70Ab (Heat shock protein 70 Ab): enables, IDA PMID:18344983; IBA
- Hsp83 (Heat shock protein 83): enables, IDA PMID:18344983
- CG17593 (uncharacterized protein): contributes to, IBA
- Hsp70Ba (Heat shock protein 70 Ba): enables, IDA PMID:18344983; IBA
- CNPYb (Canopy b): enables, IPI with Gp93 PMID:28275054
- Nrd1 (Nardilysin): enables, IDA (has input Ogdh; part of protein folding; occurs in mitochondrion) PMID:28017472
- Hsp70Bc (Heat shock protein 70 Bc): enables, IDA PMID:18344983; IBA
- Xport-B (exit protein of rhodopsin and TRP B): enables, IMP (has input trp; has input ninaE) PMID:26456832
- CG9920 (uncharacterized protein): enables, IEA
- CG10674 (uncharacterized protein): enables, IEA; IBA
- Hsp70Bbb (Heat shock protein 70 Bbb): enables, IDA PMID:18344983; IBA

Genes annotated directly: enables, IBA (18):
- Tsc1 (Tsc1)
- Hsc70-1 (Heat shock protein 70 cognate 1)
- CG8206 (uncharacterized protein)
- CG14483 (uncharacterized protein)
- Hsc70-3 (Heat shock protein 70 cognate 3)
- CG42496 (uncharacterized protein)
- Hsp68 (Heat shock protein 68)
- Hsc70-5 (Heat shock protein 70 cognate 5)
- CG12379 (uncharacterized protein)
- CG9588 (uncharacterized protein)
- zda (zonda)
- CG7182 (uncharacterized protein)
- Hsc70-2 (Heat shock protein 70 cognate 2)
- Pfdn1 (Prefoldin 1)
- CG7519 (uncharacterized protein)
- mrj (mrj)
- Hsc70-4 (Heat shock protein 70 cognate 4)
- ric8a (ric8a)

Genes annotated directly: enables, ISS (8):
CG15283, l(2)k14505, CG17996, CG17776, CG10588, Zpr1, Ccdc56, sel

Complexes and other annotated entities (1):
- Prefoldin co-chaperone complex: enables, NAS PMID:27025979

Further genes annotated to more specific terms (15):
CCT7, CCT6, Trap1, CCT1, CCT8, CCT5, Hsp60B, Hsp60D, Hsp60C, Gp93, ClpX, CCT3, Hsp60A, CCT4, CCT2

GO term: protein folding chaperone
Binding to a protein or a protein-containing complex to assist the protein folding process.
Identifier: GO:0044183
Synonyms: protein binding involved in protein folding
Parent terms: is a molecular_function
Child terms with annotated genes: ATP-dependent protein folding chaperone (28)
